Organism: Mus musculus
Source: Enrichr library MGI Mammalian Phenotype 2017
Set type: genes associated with a phenotype

Genes (23):
- Bach2 (BTB and CNC homology, basic leucine zipper transcription factor 2)
- Clpp (caseinolytic mitochondrial matrix peptidase proteolytic subunit)
- Dntt (deoxynucleotidyltransferase, terminal)
- Duoxa2 (dual oxidase maturation factor 2)
- Fyn (Fyn proto-oncogene, Src family tyrosine kinase)
- Gata3 (GATA binding protein 3)
- Ifnlr1 (interferon lambda receptor 1)
- Il23a (interleukin 23, alpha subunit p19)
- Jag2 (jagged 2)
- Mast2 (microtubule associated serine/threonine kinase 2)
- Nfkb2 (nuclear factor of kappa light polypeptide gene enhancer in B cells 2, p49/p100)
- Nlk (nemo like kinase)
- Pepd (peptidase D)
- Prkdc (protein kinase, DNA activated, catalytic polypeptide)
- Rag1 (recombination activating 1)
- Rnasek (ribonuclease, RNase K)
- Rnf168 (ring finger protein 168)
- Sgsm1 (small G protein signaling modulator 1)
- Sox13 (SRY (sex determining region Y)-box 13)
- Tead3 (TEA domain family member 3)
- Trappc9 (trafficking protein particle complex 9)
- Trgc1 (T cell receptor gamma, constant 1)
- Vamp3 (vesicle-associated membrane protein 3)

Gene set: MP:0008347 decreased gamma-delta T cell number
